# HSF4 (heat shock transcription factor 4)

Organism: Homo sapiens
Source: ChEA3 tissue library, circulatory
Content: genes co-expressed with the factor in samples of this tissue

Co-expressed genes (300):
PGAP3 RHBDL1 PAQR6 CCS ASIC3 GALNS GPR153 FAM229A TSSK3 SIX5 AIFM3 GLI4 SSH3 CCDC74B WASH7P CDK3 OGFOD3 KLHL17 AC004985.12 KIFC2 COQ8B COL11A2 RP4-800G7.2 TUBG2 ASIC1
ABTB1 C1QTNF12 SH3GLB2 CFAP410 FBXL8 SLC35H1 SNX21 PRRT1 POMGNT2 CROCC NCKIPSD PIGT RP11-5A19.5 PPP1R16A MAP3K6 HCN3 EPS8L2 ERGIC3 USF2 TTC7A ASB13 SLC66A2 CUEDC1 FASTK RP5-1187M17.10
PORCN ACOT8 STK11IP SLC26A10P FBF1 PIP5KL1 ABHD14B CTSA CCDC74A TMUB1 RING1 ARFGAP1 SH2B2 PLA2G6 GNPTG ABHD8 NECAB3 RHOT2 FAM156B MAP1LC3A PLXNB2 AJM1 EXOC3 DDR1 FBXO17
PELI3 HDAC11 IL17RC TMEM86B ZNF446 ANKRD23 WASH2P DNPEP SLC45A1 CTSD UCN SH3GL1P3 TMEM54 PRPF40B UBALD1 ABHD16B CDK5RAP3 SLC66A1 WASH3P FKBP8 KIAA0930 TBC1D17 FO538757.1 ZFTRAF1 VAMP1
TSNAXIP1 CALML6 RNF187 IQCE RP4-669L17.8 LRRC23 PCED1A TEX264 FAM3A FAAP20 OTUD5 MUM1 ZBTB48 GPR137 TSSK6 LCAT PLEKHH3 STK32C ENKD1 FAM156A TENT5B CCDC106 NAB2 SNRNP70 PPFIA3
SDF4 SLC75A1 CBX8 DRC10 PEX11G NRSN2 RFNG CARHSP1 PLEKHM2 JMJD8 BORCS8-MEF2B DXO AC090945.1 AKR7A3 C1orf159 SLC25A39 POR NENF DNM1 ELFN2 FBXO31 PRDX5 ADCK5 ADORA1 TMEM175
SNX8 LRP5L ARHGAP33 PCGF1 C8orf82 ROGDI FAM50A CYBC1 CACNB1 URAHP TAB1 PRKRIP1 PC DVL1 QTRT1 FLYWCH1 CNIH2 DNASE1L2 ACAP3 TRIP10 ALKBH2 RCOR2 DND1 POLR3H LL0XNC01-240C2.1
VSIG10L ERBB2 TMEM161A CENPT SPEF1 MC1R TESK1 CCNL2 SLC4A2 ZNF580 CRAT SLC2A4RG C1orf216 PPM1J TRADD NAT9 TMEM259 INPP5J RP11-357K9.2 PCBP4 NLGN2 SNORC IER5L CEP131 NAA80
TMEM8B AGRN UCK1 SYNGR1 SNTA1 ADGRB2 CYBA TPRA1 FZD2 CNPPD1 AIFM2 D2HGDH ACOT2 DNAAF3 ZNF707 TBC1D25 LMTK3 CELSR2 BSG ZNF517 LPAR2 DMPK C8G SLC26A6 RP5-966M1.6
MOSPD3 CNTROB E4F1 CCDC102A SPSB2 CCER2 PCSK4 GPT ATG4B PTGES2 RNF220 SIRT7 ZSCAN12P1 SBNO2 ZNF783 MLF2 TNK1 PIGZ AL513122.1 DGCR6L FAHD2CP GLI1 CCDC183 RAB24 ARHGEF5
ADAMTS13 NR1H2 USP20 LMF2 CTC-448F2.6 TKFC PSD ERI3 ATP5F1D UNC119 PTDSS2 DRC4 ZNF692 APLP1 DLG5 LMNTD2 R3HDM4 BRAT1 ARSA WDR45 TMEM191B FBXL6 CXXC1 DPP7 WDR91
CYSRT1 MTG2 REEP6 ANKS3 LHPP LRFN1 PHF13 CPSF4 CCHCR1 ZDHHC12 UPK2 TP53I13 SMARCD3 PUSL1 TCF25 SPATA20 ECI1 KRI1 SPPL2B RP11-274B21.4 ZFAND2B TNNC2 CRTC1 ZGPAT NRBP2
